SNT2 (DNA-binding E3 ubiquitin-protein ligase SNT2)
Saccharomyces cerevisiae, TFLink, small- and large-scale evidence

Targets (953):
HHT1, TOS2, ATP25, MSN1, HXT13, EXG1, GDH1, MFA2, BAT2, FRT1, AAR2, CUE5, FET4, PSP2, THI6, TY4B-H, MRPL3, ZPS1, PUF2, DAL2, TY2B-DR1, TPO1, TY3B-G, RPL31B, TDH2,
PDS5, SHH4, RPH1, RAX2, LYS14, SPO12, RPB8, TMA10, SKI7, MET30, NDJ1, MEP2, QDR2, SPO20, ATG15, PIC2, RPS24A, HOT1, ATO3, STD1, AVT4, CUR1, RPL20A, AGP1, IDI1,
SIL1, YRF1-6, ARO9, SDS23, PUG1, ARG1, DAL1, ASK1, GAL1, OYE2, ERG3, TRM11, YAP6, MIT1, ATG22, RPS19B, PRE7, PRC1, RPS8A, HKR1, YAP1802, TBF1, MET14, YOX1, PEX27,
API2, MMR1, HMS2, SKG6, TY2B-DR3, MRH1, STR2, HOC1, CYC8, ARO3, PUT3, HCM1, AHC1, PHO23, RPL28, CYB2, SCS7, CDC34, NTG1, PRY2, DOT6, POG1, CLA4, ADE16, ARE2,
ZPR1, LSM5, APT2, PCL1, MAE1, TOK1, LYP1, ACS2, URA1, NUP2, TY1A-LR4, IPT1, SAM3, IES5, GCN4, ATG33, EOS1, CBF2, MYO2, ADY4, STP3, AAD16, GDT1, UFO1, YTM1,
SFP1, GAS1, GRE2, CDS1, ADH4, CHC1, DSF2, SHE10, ENV9, PPN1, TOG1, CIS1, SRC1, MSG5, HST3, CCW12, KNH1, HXT2, EAR1, CYC1, MPT5, REC8, APD1, LYS21, GSP2,
ALA1, SPL2, NOT5, PIB1, CLB2, ERG6, CPR4, EFT1, RPS11B, SOH1, YCP4, TAT1, RLM1, HSP12, GCN20, THI4, TIP20, CDC42, RPS17B, TY1B-PL, CIS3, MON1, SWE1, MAM3, SPG4,
RPL18A, RPL25, SFG1, MOG1, CHA1, INO1, TY1B-JR1, FMP48, ATG39, RMI1, RPS2, PDR1, BOL3, RPS18A, MLS1, NDL1, OCA5, HAP1, MSB2, PYC2, MTH1, RCK1, DPH6, TY1A-A, AFT1,
RPL42A, GAL3, PFK27, GAL7, YNG1, SVS1, ELO1, STE4, GSC2, NIS1, KCC4, ENO1, KIN82, CPR8, MCM1, CHO2, RSB1, SRS2, DUS3, TY1A-DR5, RPS14B, GIT1, ICS2, MCP1, VID24,
COS111, CAR2, TGL2, RPL35B, CYT1, INH1, RIM15, CDC26, BMH1, PRE1, SOD1, LEE1, AGE1, ENA1, TY1A-PL, TRZ1, BUR6, TCB1, YRF1-1, TY1B-BL, PLB1, PRB1, SCM3, RFX1, BUR2,
ACT1, RRI2, PHO91, TAL1, XDJ1, MUD1, TY1A-DR4, UGA4, TPC1, FMP45, RSM7, CHS7, MSS1, HEM12, TPO2, MTC6, BNA1, DDR2, MPC2, HRP1, MLP1, SSM4, DIF1, RSM10, TDA1,
SDH6, SPS100, PRR2, TY1A-NL1, BUD22, SKM1, PMP1, HMS1, RPL6A, PBI2, CTK2, VHR1, RPL40B, FES1, SPO73, RPS25B, MCD4, URA8, TAT2, ERG11, RPL9A, TY2A-DR1, YMR1, MDH2, IES6,
PDR3, ALP1, PDC1, PDR15, SSA3, NQM1, ZRT1, POP1, YHP1, GAL2, HSH49, HEM13, RPS10A, TY1A-PR3, RPB4, OSH7, RPS25A, LEU4, UTH1, THI21, LEA1, JHD2, AQR1, SFK1, TY1A-LR3,
HSP104, TDA6, RIB3, PDR5, DIP5, TY1A-GR3, RPL21B, GIC2, RPI1, MFA1, RKM3, GRX3, CDC6, HXT4, AHP1, HLR1, CNL1, HSL1, SLU7, NRG1, BRE4, RPL37B, SAP4, RSP5, SLS1,
RCF2, FLC2, SOL3, ZRT3, BUD21, SOK2, RAD54, CIT2, UTP22, APJ1, YHM2, TSR1, CSI2, BBP1, MET28, YAP3, SNF6, SYG1, CBT1, QDR3, FCF1, ROX1, GLY1, RPT2, RPL20B,
RPL42B, HOG1, RTS3, GIR2, SEC15, GPA1, RPL21A, TKL2, THI20, RPL16A, YKU70, MDG1, PAC1, CPA1, RPS14A, YAT1, UBX6, TEF1, UBA2, MYO1, MYO4, TY1A-ML1, PEX1, YVC1, FRE1,
PTP3, TFA1, LYS12, MNT2, THI7, GCD6, ARB1, SED1, RPL26A, ADR1, YDC1, HXT5, PUF3, INP2, VPS25, RRT6, RPL38, TIM10, PDH1, CLB1, ALG14, ENO2, FAS2, GTS1, KRE33,
GIS3, PET9, ISD11, UTP6, YAP5, RPS30A, HOR7, ADE12, TLD1, PHM8, HEK2, RHO5, NCE102, CRR1, INO2, UTR2, TPO4, RPL19A, KTI11, MTC7, BRP1, VPS73, PHO4, PRE10, PCK1,
RIM4, MEP1, RBA50, CLN1, FYV6, INO4, PCL2, RPS29A, PUN1, CKS1, HXT6, RGT2, MRM2, MNN4, NAG1, RPT6, MCM7, ECM3, GDB1, KAE1, BSC5, FHL1, SGO1, SUT1, FET3,
VMA13, KIP3, NCA3, ADH1, YOR1, LYS1, GIS4, ENB1, WSC4, MRPL15, TIP1, SOL2, ARG80, LAC1, POX1, ARG5, HRK1, TIF4631, AKL1, NPR3, PMA1, ATR1, AAC3, ATG40, ATG41,
RPS6A, VID22, YCT1, TY1A-H, ZWF1, BIO2, TY1B-DR5, FUI1, ACA1, YHK8, PEX25, LST4, ARO1, OLE1, GAT2, PFK1, TIP41, FAA4, URA6, CAR1, ICY1, TY1B-OR, KEX1, RPS26B, NTC20,
HSP78, HSP150, ZAP1, RPS16A, YAK1, GLN1, ARG3, HOS3, ARG81, JEN1, RAD16, TRM13, UTR5, DSE2, APC1, RPL23A, RGI2, PKH1, BAR1, GLT1, ASF1, MSH4, NDE1, BNS1, CMC4,
HER1, UGA3, MOD5, RPL27A, SND3, CIN1, AQY2, SPO24, YAP1, PST1, PRY1, HOM6, SAC7, YEF3, YRF1-3, MET13, OPI3, AXL1, YPP1, SPP2, EEB1, TY2B-F, GAT1, SKN1, GFD1,
MGM1, CDC55, TY1A-MR2, SUP45, SSF2, TY1B-H, TDH3, PUT4, GPD2, RPL41B, SCO1, HHF1, SLA1, WSC2, STR3, RPS22A, IDH2, MPC3, SMI1, SPB1, FDO1, NPR2, CAN1, YGK3, EFB1,
TY1B-ML2, STP4, YPC1, SCW4, RPL36B, TY1A-OR, MGA2, TY1B-NL1, CRH1, IRC16, SND1, AIM25, LYS9, RNH203, HSC82, PDR16, FAR1, AAC1, MRPL10, EGH1, HXK2, RPL2A, MID2, PCL5, RSM26,
SFT1, RAD7, RPL14A, SNA2, FAA1, COQ6, CAF40, VOA1, JSN1, FKS1, CCC1, DAL7, NPR1, FAR3, ISA1, RPM2, MOB1, GID8, YGP1, CDC19, CDA2, MET6, HRI1, UBP9, CTT1,
CLN3, VAC17, COA6, COR1, LCB1, IZH1, SFC1, SSK22, WTM2, TY1A-JR1, ADP1, PCM1, DSE1, FRT2, RPC17, AXL2, HSL7, PFK26, HAC1, TY1B-ML1, AGP2, THI2, NAF1, HAL1, RKI1,
TY1A-OL, DDR48, URA2, GIP3, TBS1, VHR2, TY2B-GR2, PGK1, SNG1, ARG8, FRS2, CPA2, TEC1, SRF1, RPS19A, MDV1, DAL4, SAT4, RPL13B, TY2B-OR1, TY1B-GR3, IPI3, AMF1, TPI1, HIT1,
YAP7, RPL16B, ATG19, MNN5, TY1B-PR1, AMD2, ERG5, HAS1, BUD4, UBI4, SSA2, PFK2, BUD9, TUB4, RPS3, XBP1, HAA1, ASH1, RPS7A, BAP3, ESBP6, TY2A-DR3, RIM101, SRL1, LST8,
ECM30, ACO2, MDE1, PIL1, PEX28, MNS1, DFR1, CLB6, RPS26A, TPM1, STB5, TY2A-OR1, SIT4, LDB7, YEH1, RXT3, ATP1, GPP1, CDC20, SWI1, RHO3, SSN8, UGO1, STE6, RPS0B,
RPL27B, HIS1, NNK1, TY1B-DR3, SVP26, PYK2, MFM1, GNP1, TOS8, CUS1, HYP2, LYS2, POT1, CYC3, MCM3, ANP1, AQY1, CCA1, SPT8, SGT2, AMD1, GAL10, ARA2, GLD1, ITR1,
CYR1, ARO10, RPS6B, RPS7B, NMA1, TY2A-F, ADH3, LYS20, BTN2, TY1A-MR1, SER3, CTR2, MDM34, ANB1, LGE1, MSN2, DCP2, BAP2, TY1B-PR3, GDS1, HAP4, TAF13, MAS1, CWP2, TYW1,
TY1B-DR4, ATP2, KEL2, NPA3, OCH1, MDJ1, RPL41A, TEX1, YME2, TY1B-LR3, PLB2, BNR1, FSF1, IRC15, FTR1, RPL1B, ATG26, EIS1, PMD1, YHB1, CTH1, PET54, ECM13, PYC1, CHS2,
TDA3, COA2, URA10, PXR1, TY1A-ML2, PAN1, CAP1, RIB1, ECM22, GUP2, KRE6, KES1, APE1, DAL3, RPL31A, POP3, RHB1, MTD1, HXT1, FBP1, KRE5, TY1A-BL, RPS29B, TY4A-H, ERG4,
GND2, ISU1, SKS1, ALD6, CTS1, ECM15, YAP1801, GAC1, AIM36, TY1B-MR2, RPS4A, HXT3, DCD1, ISU2, AHA1, RPS9B, ZRC1, CIT1, TPO3, SIM1, RPL39, SNF11, GGA1, PMT4, SMT3,
MET4, BDH1, MNN1, FRD1, COG2, CLN2, TY1B-MR1, CIN5, MTR2, SKN7, ARO8, ALT1, TSR4, FBA1, HOF1, COG8, DIS3, TY2A-GR2, ACS1, TCM62, MOT3, PTP1, SED4, PGU1, MSN4,
MUP1, RPL43A, SGA1, TY1B-OL, TYW3, YOP1, ERG25, STM1, RPS11A, FKH2, PIR1, PUT1, RIA1, PLM2, TY1A-PR1, MGA1, NRG2, GAS5, HHY1, ADA2, REH1, SSA1, ILV5, RTC4, RGS2,
SIS1, MCH4, RPL15B, TY3A-G, IME2, RPL9B, TY1A-DR3, FUR4, ADO1, SMP1, HMG1, PHD1, TIR1, GPD1, CCT6, IXR1, FRE8, VPS8, GPH1, ZRT2, SOP4, VPS36, SNQ2, ATP7, POC4,
VPS71, PFS1, TKL1
